Organism: Dictyostelium discoideum
Source: Gene Ontology annotations
Aspect: biological process
Evidence codes: IBA biological aspect of ancestor; IEA electronic annotation; ISS sequence or structural similarity

Genes annotated directly (4):
- DDB_G0268742 (hypothetical protein): involved in, IBA; IEA
- DDB_G0278823 (hypothetical protein): involved in, IBA; IEA
- fps (FDP synthase): acts upstream of or within, ISS PMID:10804029 | involved in, IBA; IEA
- ggps1 (geranylgeranyl diphosphate synthase 1): involved in, IEA

GO term: trans, trans-farnesyl diphosphate biosynthetic process
The chemical reactions and pathways resulting in the formation of 2-trans,6-trans-farnesyl diphosphate from prenyl diphosphate.
Identifier: GO:0045337
Synonyms: farnesyl diphosphate anabolism; farnesyl diphosphate biosynthesis; farnesyl diphosphate formation; farnesyl diphosphate synthesis
Parent terms: is a phospholipid biosynthetic process; is a terpenoid biosynthetic process; is a farnesyl diphosphate metabolic process; is a dimethylallyl diphosphate metabolic process
